positive regulation of synoviocyte proliferation
Mus musculus, Gene Ontology annotations

Any process that activates or increases the frequency, rate or extent of synoviocyte proliferation.

Identifier: GO:1901647
Synonyms: up regulation of synoviocyte proliferation; up-regulation of synoviocyte proliferation; upregulation of synoviocyte proliferation
Parent terms: is a positive regulation of epithelial cell proliferation; is a regulation of synoviocyte proliferation
Regulates: positively regulates synoviocyte proliferation
Aspect: biological process
Evidence codes: IBA biological aspect of ancestor; IEA electronic annotation; ISO sequence orthology

Genes annotated directly (3):
- Btk (Bruton agammaglobulinemia tyrosine kinase): involved in, ISO; IEA
- Tnf (tumor necrosis factor): acts upstream of or within, ISO
- Saal1 (serum amyloid A-like 1): acts upstream of or within, ISO | involved in, IBA
